condensed nuclear chromosome kinetochore
Homo sapiens, miEAA, miRPathDB GO Cellular component mature

microRNAs (1):
- hsa-miR-10b-3p
